ZNF774 (zinc finger protein 774)
Homo sapiens, ChEA3 tissue library, innate immunity

Content: genes co-expressed with the factor in samples of this tissue

Co-expressed genes (300):
NOS1 TPH2 SLC1A6 FAM221A FBXL18 RP11-111M22.2 PLPP2 PDE11A RP11-307A17.2 KIR3DX1 FAM153B KIF6 RHD MCF2L2 C4orf36 SCLY HYKK TRAPPC3L CYB5R5 MYO15A GALR1 GCNT3 SLC9A4 UNC13C TCF23
IQANK1 GLB1L3 KLRD1 ZNF383 CA5A MYLK3 PDE4C SEC14L6 CFAP221 CFAP69 PKD1L2 ZNF665 CFAP92 DENND2C NXNL2 SLC15A1 FBXO48 FAM228B SPINK9 TFAP4 CATSPERG KIAA2012 POLN ZNF891 ZNF829
OPRD1 AP4S1 WTIP FUT1 IYD CTD-2554C21.2 CYP3A5 ZBTB8B CFAP107 RP11-749H20.3 WFDC1 MYCBPAP TMEM213 GPLD1 MRPS17P1 PLIN5 HSD17B2 HERC2P8 TMEM78 TRIM72 GSTO2 ZNF493 CDKL5 HERC2P5 NPFFR1
SACK1F PCDHB1 EFCAB11 LRRC74B TOGARAM2 AARD GGT6 GSG1 TRPM6 PGM5P2 RP11-586D19.1 RP5-994D16.11 GYG2P1 ELAPOR1 BCL2L15 SHISA9 TSPAN10 HTN1 RP11-10O17.1 ZNF835 ZNF70 SLC27A5 NANOG TMC7 ANKS4B
NEK5 SAG LRRC2 PGBD4 MGAT4C ZNF26 CFAP74 GNRHR2 SCRG1 CYP4F8 OR7D2 GTF2IP7 TYRO3 RP11-583F2.1 ADGRF1 ANKRD30B EFCAB12 ZNF850 TRIM73 EFCAB5 RASEF ALG14 ZNF506 PRSS27 DNAH2
CNKSR3 ZNF442 HNRNPA1P54 C15orf40 SPIRE2 AP002962.1 RP11-154D6.2 SLC2A11 ZNF66 CFAP97D1 DMAC2L GRAMD4P3 CCDC122 CLDN4 CRPPA CYP1A2 ZFP42 C2orf81 STPG1 ADGRD2 METTL8 EFCAB3 MMS22L ACSBG1 MANSC1
MARVELD2 FGF13 KCNB1 SLC35D4 EPPIN SLC28A2 SLC25A16 TMEM212 ZC3H11D PDZD7 CCDC169 RPS6KA5 INO80C GSDMB DAND5 ZC3H8 MYO3B KCNG4 LMOD3 GADL1 CHST6 ZNF321P ZNF426 PLA2R1 POTEC
C6orf132 PLXDC1 MIXL1 ZNF527 ASB3 SLC24A2 CTD-2521M24.4 ONECUT3 ATP10B RAD54L2 H2BC26 KCNJ6 SLC14A1 PCDH11X ADAM32 RP11-153I24.5 GTF2IRD2 FUT2 KCNV1 AKR1B15 OR51E2 MEIOC MOBP TMEM105 SH2D3A
HTN3 GDPGP1 TRMT9B WDR31 ZNF716 ZBTB8A PTCHD1 STRC RP11-124L9.2 CTD-2026D20.3 EFCAB6 AC073065.3 KCNE4 RBFOX3 ACKR2 INMT CCNB3P1 CHST12 CCT6B RP11-308D16.2 PCDHGA6 SLC25A45 TMPRSS4 WHAMMP3 ASPA
SFXN2 HINFP ZNF440 AC008132.13 A2ML1 RNFT2 ADAMTSL3 ZNF233 XPNPEP3 WDPCP FOXL2NB ABCC9 EMP2 ETFBKMT SERPINA10 CRX SBSPON NPIPB4 KCNJ14 AL354828.1 C4BPB XKR9 FAM153CP ZNF490 ZNF843
KLK11 PPP1R13L METTL21A FBXO15 YWHAQP5 RPAP2 WDR93 CDH7 VSTM4 CTRC CA5B PROM2 DEPDC4 AC009060.1 LCLAT1 C2CD3 SLC52A1 SPMIP5 SLCO1A2 GLIPR1L2 PPIAL4G MINAR2 AP006285.1 AP006285.2 RP11-358L22.2
MAB21L3 FRK SLC19A4P PNLIPRP1 MS4A2 AC008686.1 RHBG Z97634.3 STK31 AC007040.11 SLC6A4 AC008072.1 CRYBB2P1 LYPD5 SULT1B1 EML6 APOBEC3D CYP4F3 ZNF546 BTBD9 NOPCHAP1 USHBP1 L2HGDH CCDC125 SIM2
